Organism: Homo sapiens
Source: HGNC gene groups

Farnesyltransferase, CAAX box, subunits (2):
FNTA, FNTB

Geranylgeranyltransferase type I subunits (2):
- FNTA (farnesyltransferase, CAAX box, subunit alpha)
- PGGT1B (protein geranylgeranyltransferase type I subunit beta)

Rab geranylgeranyltransferase subunits (4):
- CHM (CHM Rab escort protein)
- CHML (CHM like Rab escort protein)
- RABGGTA (Rab geranylgeranyltransferase subunit alpha)
- RABGGTB (Rab geranylgeranyltransferase subunit beta)

Geranylgeranyltransferase type III subunits (2):
PTAR1, RABGGTB

Gene group: Protein prenyltransferases
Protein prenylation is a post-translational modification controlling the localization, activity, and protein-protein interactions of small GTPases, including the Ras superfamily. This covalent attachment of either a farnesyl (15 carbon) or a geranylgeranyl (20 carbon) isoprenoid group is catalyzed by four prenyltransferases, namely farnesyltransferase (FTase), geranylgeranyltransferase type I (GGTase-I), Rab geranylgeranyltransferase (GGTase-II), and geranylgeranyltransferase type III (GGTase-III). References: PMID:35628237, PMID:12702202.
Identifier: HGNC group 3621
Child terms with annotated genes: Farnesyltransferase, CAAX box, subunits (FNT) (2); Protein geranylgeranyltransferase type I subunits (PGGT1) (2); Rab geranylgeranyltransferase subunits (RABGGT) (4); Protein geranylgeranyltransferase type III subunits (2)
